Med1 (mediator complex subunit 1) (part 2 of 5)
Mus musculus, TFLink, small- and large-scale evidence

Targets, continued:
Rab14, Zkscan17, Slc39a5, Sycp3, Arhgap26, Kif16b, Pde10a, Zfp384, Pycard, Itgb3, Nufip1, Foxk1, Nat2, Galm, Cdcp2, Mphosph9, Ppp1r1a, Gm10718, Tdh, Efcab11, Trbj2-1, Pagr1a, Cklf, Gm20441, Guf1,
Wdr12, Ncoa4, Trrap, Slc26a1, Zdhhc14, Aspdh, Klhl35, Adh1, Ssh2, Adamtsl2, Sftpb, Cfhr1, Eif3h, Lsm11, Rnmt, Spcs2, Cyb5b, Bcl2l1, Stag1, Klhl8, 2200002J24Rik, Rbms1, Tbc1d8b, Erbb3, Prkcz,
H2ax, Brap, Krtap4-25, Tank, Gzmk, Liph, Zfp189, Entpd2, Pcdh9, Nlrc3, Slc30a10, Pdcd6ip, Cck, Arfgef3, Ido1, Ifit1bl1, Optc, Tsn, Mtfmt, Tmub2, Usp50, Mon2, Naip6, Eif2b3, Ccm2,
Tcp11l2, Tnfaip8l1, Rps15a, Cd300lb, Hnrnpc, Dennd11, Gm20422, Slc5a6, Abca17, Ark2n, Rps18-ps6, Cplx1, Tlr5, Memo1, Ikzf3, Mtnd5, Rln1, Prr13, Slc15a2, Slc15a5, Ddx39b, Mrpl57, Stoml2, Txnrd3, Lrrc15,
Mc5r, Rnf121, Srp14, Dclk1, Eci2, Apoc2, Nbr1, Mtm1, Poc5, Skap2, Per1, Supv3l1, Bag3, Lrrc19, Cars2, Ythdf2, Clvs2, Emd, N4bp2, Efs, Ptpn4, Rab11fip5, Dpp9, Pnrc2, Nuak2,
Exosc10, Tmem179, Trbv14, Hspa14, Osbpl5, Fads2, Myo1c, Nt5e, Cdh7, Adamts15, Ap2b1, Slc25a43, Spint1, Cnih3, Stil, Nhp2, Smok2b, Tmem185a, Timm8a1, Rrp15, Khk, Znrf3, Pck1, P2rx4, Rabl6,
Zfp54, Jak3, Prepl, Kiaa0100, Hdhd3, Epas1, Tle3, Wapl, Znfx1, Gm3625, Drd4, Ctnnb1, Rp9, Bcas3, Fam178b, Lrg1, Arf6, Tgfb1, Tle5, Ptprm, Tjap1, Wnt4, Bard1, Degs2, Mcmbp,
Tdpoz3, Phf12, Stard4, Inpp5f, 6430550D23Rik, Swt1, Il15, Celf6, Wdfy2, Rdh14, Svil, Tmem14c, Sema4c, Cbl, Muc15, Creb3l4, Cfhr2, Cep131, Abcf3, Chrdl2, Svop, Glcci1, Fgfr4, Nxf2, Chchd10,
D430041D05Rik, Scg5, Recql, Atp6v1g1, Mtmr7, Gpr143, Dusp7, Slc25a16, Top1mt, Lamp2, Vopp1, Zfp493, Slc16a5, Alox5, Pdlim5, Ermardl1, Ptprr, Rnf11, Cyp2d10, Prag1, Anp32a, Rnf34, Snrpd3, Repin1, Atp10a,
Cep135, Scara5, Hck, Ccdc107, Bmi1, Adh7, Dtnbp1, Zfp971, Fastkd3, Sipa1l3, Nlrc5, Mterf4, Pigm, Ssbp1, Tent5c, Ly96, Lig4, Rnf25, Stk38, Hpx, Pogz, Zfp691, Syde1, Pf4, Sp1,
Tmem11, Zfp653, Lypd3, Cyp2c29, S100a10, Ehd3, Wtap, Aacs, Tuba1a, Abhd4, Nmnat3, Adamts20, Tubgcp4, Xrn1, Gm13889, Chrd, Slfn8, Ccdc39, Thbd, Nt5c3b, C1ql1, Adsl, Herc1, Mrpl30, Lrrc9,
Mroh7, Urgcp, Abcf1, Trgj2, Fshr, Ankle1, Sar1a, Tecpr1, Arfgap3, Cep97, Ccn2, Ankrd54, Mzt2, Rnase6, Cdkal1, Pitpnm3, Ensa, Rasal3, Msl3l2, Lrp1, Cd37, Slc24a4, Tmem138, C5ar2, Fem1a,
Txnl4a, Hivep2, Arid3c, Zfp606, Rnf113a1, Fndc11, Tdrd5, Grk6, Fam169a, Parvg, Synpo2l, Slc7a15, Thap11, Cep126, Cpne9, Arhgap19, Adck2, Eps8, Rpl12, Tigd5, Fbxo16, Tent4b, Arsb, Tecpr2, Psmc3,
Foxl2, Arl8b, Fbxo24, Mgst3, Atp8b5, Sacs, Ubac1, Stard9, Ankrd13b, Rps6kb2, Psg19, Adpgk, Sema6d, Cep170, Dll3, 4930550C14Rik, Lonrf3, C1galt1, Fbxo30, Gm11627, Rtf1, Anxa3, Rtp3, Slc1a2, Dennd5a,
Entr1, Ints3, Tspan4, Chp2, Crip3, Prmt6, Senp2, Elf1, Pomgnt2, Bag4, Slc22a27, Cd52, Zfp976, Tradd, Mrpl35, Akr7a5, Pars2, Xylt2, Rad54l2, Ergic1, Epb41l5, Nutf2, Cyp51, Ripk1, Clgn,
Krt80, Or6c202, Rsph14, Sri, Foxi3, Lilra6, Ccnj, Sap30, Hpcal1, Fmc1, Ppp1r15a, Hsd17b13, Rpl18, Dcaf5, Mrpl13, Smc1a, Asic2, Zfp952, Itga5, Zfp169, Haus5, Lrp12, Gfpt2, Nsf, Ip6k2,
Ndufs5, Pot1b, Dicer1, Ap3m2, Troap, Rhot2, Surf6, Rdh16, Slc9a6, Adipor1, Tada2b, Mgat1, Prg4, Gstcd, Zfp771, Spryd4, Arhgap21, Speg, C1d, Rars2, Pdss2, Ap2s1, Gaa, Rad52, Zfp677,
Tspoap1, Onecut3, Efna4, Gucy2c, Ercc6l, Creb3l2, Mzt1, Zfp422, Fbxo46, Hnrnpu, Slc39a6, Wnk1, Rflnb, Lzts3, Nostrin, Snx27, Ap3s2, Itih5, Arl10, Chst12, Timp3, Ntrk1, Rida, Agxt2, Dgkb,
Zmynd10, Pcyox1l, Gm10295, Trabd, Zfp68, Arhgef19, Hccs, Khdc3, Tfcp2, Kirrel1, Egr4, Raver1, Rab43, Cd1d1, Hsd11b1, Trbv12-2, Nefm, Suclg2, Cltc, Cntnap2, Upf3b, Ptges3, Sf3b3, Pigl, Cdca4,
Gpatch8, Hmgxb4, Trap1, Gstm7, Selenoo, Ctso, Adnp, Zfp646, Synj2bp, Det1, Cenpm, Tasor, Rgl3, Npr3, Rmdn2, Stxbp3, Gatd1, Dph5, Gm16253, Dusp4, Pinx1, Ly6h, Slc40a1, Nacad, Slc6a11,
Lax1, Vps52, Kif3c, Cib1, Dnah11, Ube2s, Tdg, Dnase1l3, Hyou1, Gbp4, Reep6, Afap1l1, Kdm3b, Arl16, Fbxo21, Kcng1, Klra2, Dtx4, Samd13, Ighv1-81, Ciao2b, Trdmt1, Mt-Cyb, Sack1d, Thsd7a,
Sirt6, Il33, Asb11, Fam161a, Cmya5, Dvl3, Tmem269, Slfn9, Fkrp, Gas6, Etv5, Rxfp2, Zfp7, Csf2rb2, Grin2b, Ppp1r12c, Cbx2, Mrpl55, Pdzd9, Dpysl2, Cldn24, Gng4, Slc32a1, Spc25, Klhl28,
Dhrs11, Unc5c, Astl, D17H6S53E, Rab35, Armh3, Espn, Sh3bp5l, Maf1, Gsto1, Eif3k, Mysm1, Brf1, Zfp58, Svs3b, Rasef, Slc17a4, Pla2g4b, Specc1, Fam131b, Pygo1, Glb1l2, Atf2, 2410002F23Rik, Vps53,
Cnot1, Gpsm1, Wrn, Slc22a26, Pgp, Ccdc14, Ei24, Pde6g, Ywhah, Cpt2, Clpb, Ccdc102a, Tmem184c, Abcb10, Zscan4f, Vps9d1, Proz, Jagn1, Zfp37, Mansc4, Xylt1, Zfp661, Hsd11b2, Cilp2, Usp39,
Slc25a48, Ykt6, Ttf2, Gfra3, Rc3h2, Rasd1, Sdc2, Ippk, Ampd2, Zkscan5, Src, Brms1, Zfp207, Nanog, Rnft2, Cyp2c39, Gm10778, Il1rapl1, Mycbpap, Plod3, Zfp938, Adgra2, Col1a1, Zfp334, Nip7,
Adprh, Peds1, Or2h2, Stip1, Foxa3, Tmem167b, Nrxn3, Mab21l3, Mafg, Oard1, Sult2a7, Mcur1, Borcs8, Foxb2, Ero1a, Ppm1f, Col9a3, Tcstv1b, Acad11, Mapk15, Sult2a5, Tex30, Ca6, Nog, Wdr76,
Csf3r, Usp13, Mospd3, Defb42, Usp42, Dgkk, Pla2g5, Snf8, Ighm, H2ac21, E030030I06Rik, Litaf, Smn1, Slc41a1, B230217C12Rik, Parm1, Or8g30, Ivl, Ppp6r3, Rbbp6, Alkbh8, Slc35g1, Il10rb, Chrne, Zbtb3,
Teddm2, Serpinh1, Traip, Maff, Hnrnpa2b1, Ptges, Cpe, D630045J12Rik, Intu, Coro1a, Samd4, Zfp94, Lin54, Rbck1, Kat5, Siae, Eif5, Eml6, C2cd4c, Gstm3, Dctn5, Zfp786, Pcyt1a, Stard8, Gramd2b,
Cyp2b10, Ncaph2, Rps7, Got1, Klhl22, Asic5, Gpkow, Rfesd, Ddx18, Tbc1d13, Lmbr1, Snx1, Wnt16, Arhgap11a, Noc4l, Cluh, Gpr37, B4galt2, Stx6, H2-Q7, Adtrp, Cdc42bpa, Lars1, Gulo, Mapk8ip1,
Chst15, Gsta5, Pla2g6, Xrcc2, Ttf1, Cd80, Tpp1, Copz1, Mrgpra6, Sdccag8, Gltp, Ryr3, Nat9, Thbs3, Ids, Ddx21, Rae1, Marchf11, Sec16b, Qng1, Hs3st5, Sh2d6, Ap1s1, Rab32, Slc25a42,
Cntd1, Ccdc85c, Iqcf4, Unc45b, Arl6ip6, Timm9, Myo18a, Cyp4f18, Abca6, Rcor1, Oprd1, Zfp473, Thap4, Mthfd2l, Hmgcl, Fcrla, Timeless, Mettl5, Prcp, B430218F22Rik, Gm20521, Ccdc71, Tox, Bpgm, Zmym6,
Clspn, Sgo2, Relt, Scarf1, Glul, Spag7, Hectd1, Serpine1, Chmp2a, Lrrc32, Erg, Rgs19, Cc2d1b, Trappc6a, Klk1b26, Cacna1g, Szt2, Lrrc42, Trpc1, Mafk, Fam187b, Usp10, Dzip1l, Stx19, Tmub1,
Isca2, Dlx3, Cdkn2a, Snrpn, Mettl24, Tspyl1, Aknad1, Ercc1, Oat, Zbed6, Leprot, Cfap70, Bet1, Rps18, Imp4, Klra17, Syk, Alpk3, Ccdc191, Ighv1-62-2, Lrrc8a, Eeig2, Aqp9, Hsp90b1, Cpn1,
Akt3, Or7g35, Gabbr1, Wsb1, Ptpn18, Flvcr1, Ighv1-23, Th, Sgce, Hdac6, Spaca9, Calcoco1, Ltb4r1, Vps13c, Alkbh4, Ocm, Scg3, Rpa1, Jrk, Tor2a, Msh5, Synpo, Arhgap12, Sspn, Stfa2l1,
Nid2, Brsk2, Fabp1, Ska3, Prmt7, Snn, Ddost, Prr3, Tspan33, Capn7, Eml3, Hlcs, Elobl, Acat3, Crtac1, Cyp2c68, Hnrnpr, E2f3, Rnf19b, Mef2b, Ung, Vrk1, Emp1, Dgkd, Defb30,
Cystm1, Shroom3, Fbxl13, Timmdc1, H2ac18, Parp4, Nup37, Pcdhgb5, Ubald1, Clec4a3, Tapbpl, Mad1l1, Srebf2, Rhot1, Hacd2, Map2k6, Pcmt1, Ccnc, Ifna15, Atg7, Slc9c1, Zpbp2, Ppp2r5b, Fcrl2, Ptprz1,
Nell1, Chp1, Drd1, Baz1a, Caskin1, Mllt6, Kif2a, N4bp3, Cyp17a1, Ptov1, Dcaf12l1, Dlec1, Pank4, Plekhh3, Rps27a, Tagln3, Prr12, Hecw1, Banf1, Eif3c, Vezt, Nme3, Tm9sf4, Swap70, Nebl,
Metap2, Wasf2, Ibsp, Smpd5, Dusp6, 6430548M08Rik, Gpatch4, Trim55, Hmgb1, Selplg, Mx2, Klhl26, Cep295, Slitrk6, Macroh2a1, Radil, Cox5b, Cdr2, Sohlh1, Sephs2, Tmem185b, Romo1, Malt1, Abcf2, Wasl,
Apoc3, Serpina7, Maml1, Adgrf5, Tbc1d2b, Tfap4, Rwdd3, Gon4l, Phactr1, Fhod1, Sult1c2, Flywch1, Catsper2, Wnt6, Xpc, Taf1d, Hltf, S100a14, Zdhhc8, Cfap97, Zhx3, Tspan32, Cpq, Mbl2, Ampd1,
Ttc13, Polr3a, Krt23, Cd200r4, Fcho1, Gm37988, Enoph1, Ago4, Dock6, Ccdc12, Mms19, Phkg1, Zfp36, Tes, Trp73, Gopc, Usp44, Supt20, Itga10, Prdm9, Ssrp1, Smim33, Ranbp17, Nsmce1, Bik,
Tmem106c, Tspo2, Eif3e, Slc9b1, Arhgdia, L1td1, Fut4, Ptpn1, Cd14, Irak1bp1, Cbr4, Arl8a, Sgk1, Gria4, Rcl1, Comt, Apbb1ip, Angptl1, Ppp2r2c, Ca5a, Wdr59, Pld4, Pcm1, Tor1a, Ppp6r1,
Pold1, Isoc2b, Chac2, Rell2, Aifm2, Pag1, 4933427D06Rik, Psg16, B4galt3, Npc1l1, Gm13271, Padi4, Ppef2, Itga1, Gm9922, Usp19, Zscan4c, Kcnab3, Cox4i1, Uty, Dip2b, Mcl1, Pknox2, Zfp534, Mtcl2,
Brwd3, Ccdc177, Fkbp1b, Rnls, Dock11, Gan, Lama3, Taf4b, Stxbp5, Spx, Dnlz, Tmco1, Prr14, Mtcl3, Lnx2, Apoc1, Ush1c, Gpr173, Thap12, Snx3, Stfa3, Arcn1, Ddx23, Gyg1, Alg10,
Prss8, Naa12, Dhrs7, Pabpc1, Smarcc2, Zfp623, Tamm41, Arhgef3, Inppl1, Kri1, Edrf1, Ell, Rnf40, Zfp551, Miga2, Krt222, Atg10, Mest, Amdhd1, Plag1, Pnliprp2, Tsen54, Sptbn4, Srrm3, Zfp296,
Acoxl, Degs1, Noxo1, Rwdd1, Hsd17b8, CN725425, Gdf1, Csnk1d, Calr4, Nedd8, Ophn1, Qser1, Actr3b, Elfn1, Ccdc180, Cmtm2a, Rdh16f1, Acly, Fut7, Hsd17b10, Gigyf1, C1qb, Smg5, Pax7, Slc2a1,
Srd5a3, H1f3, Fam184a, Neu2, Mapk14, Abcc8, Col16a1, Mcu, Cadm1, Mogat2, Fmo5, Prmt3, Upf2, Cd300c, Atp11a, Gm38303, Sema4a, Hc, Slc2a6, Stk32c, Prkd1, Zdhhc17, Spry1, Meiob, Cfap20dc,
Zfp592, Fzd2, Tmem268, Coq8b, Nrn1l, Kif1a, Zeb2, Xpo6, Opn3, Eri2, Unc5cl, Gnl2, Sfxn1, Bcl3, Dpcd, Cdhr1, Or13f5, Tafa3, Fkbp1a, Lrp2bp, Eef2k, Cyp1b1, Ces2f, Rad50, Parp2,
Tmem204, Col23a1, Hspb2, Osbpl11, Hoxc13, Smarce1, Unc79, Cd320, Ccer2, Stpg1, Dmrta2, Myrf, Cpox, Zfp148, Enpp5, Gm28041, Thoc2l, Prdm10, Trim14, Htatip2, Hspa1a, Hira, Slc75a1, Upk2, Birc3,
Cdc25b, Mrap, Plcb3, Flna, Lrrc51, Sparcl1, 2010109A12Rik, Mrpl48, Spta1, Vps37c, Abi3, Cyp3a57, Il22ra1, Nucks1, Siglecg, Dolpp1, Zfp715, Sox4, Hcrtr1, Cldn4, Zc3h4, Ogn, E130114P18Rik, Il12a, Crisp3,
Htr7, Sppl3, Mier1, Clec12a, Acot7, Plin4, Hilpda, Ube2l3, Chst3, Rpp14, Uri1, Cyb5r3, Ythdf3, Aup1, Aoc1, Or51r1, Ror2, Col27a1, Tuba4a, Usp18, P4ha1, Tmem108, Gdap1, Vdac3, Lbp,
Camk1, Irx1, Dhx8, Mpzl1, Sh3bp4, Pacrgl, Cpeb3, Kif7, Zfyve16, Gm27021, Pabir2, Iqgap2, Casd1, Prkar1b, Sh2b3, Vps35l, Hars2, Rpp25l, Oaz2, Ankrd23, Pex6, Stox1, Rpl28, Msantd2, Nsg2,
Hsd3b7, Ninj2, Cd109, Hmbs, Mdh1, Dnaja4, Mkrn2, Pgrmc1, Cdk17, C1galt1c1, Klhl15, Ephb1, Trav13d-4, Shroom4, Igkv3-7, Mup21, Shcbp1, C2cd2, Cstad, Tmbim4, Ubr2, Brd8, Rnf169, Chrnd, Maskbp3,
Gm17455, Mdn1, Sox11, Thrap3, Kdm5d, Gpr63, Fbxo9, Osbpl1a, Socs3, Treml6, C1rl, Cdk10, Itgb1bp1, Atp5mc3, Psmd13, Tedc2, B9d2, Slc5a4a, Exoc6b, Safb, Epha6, Anln, Cdt1, Krt4, Whrn,
Prpf39, Tmem121b, Srm, Trim63, Tsku, Adam11, Pgpep1, Bcam, Rgs9, Entrep3, Cnot2, Lsm5, Lnpk, Slfn2, Pafah1b1, Man1c1, Csmd1, Sval2, Arhgap24, Afg1l, Prr5l, Fundc2, Zfp429, Kcnc4, Serpinb1a,
Nfkbie, Tmem59, Hectd3, Zfp367, Nipal3, Rpl27a, Fcho2, Bbs4, Papss2, Ccl28, Mfsd2a, Nr4a1, Chmp4c, Dclk3, Entpd8, Pald1, Afg3l2, Adrb2, Cep85l, Slc4a2, Trim25, Katna1, Aprt, Deaf1, Gm14401,
Ice2, Sec61g, Myh9, Gabra4, Smad5, Ugt1a1, Stard6, Chd3, Tbcb, Zfp65, Ubp1, Urm1, Smim22, Rnf103, Cbarp, Adh6a, Gal3st4, Shmt1, Gnb4, Htra1, Mterf1a, Tef, Ptgr1, Nfatc3, Bms1,
Rbfa, Bcap31, Arhgap23, Cdh5, Jtb, Adora2b, Usp51, Hs3st6, Dtd2, Pycr1, Ngp, Zbtb48, Actr8, Patl1, Topors, Uqcc4, Fbxl20, Scml4, Calml3, Usp22, Erg28, Ulbp1, Tmem229a, Rtn4rl1, Fam25a,
Bend7, Pfdn1, Gng8, Hspa12a, Pthlh, Alms1, Il1rap, Fancf, Ftl1, Actl6b, Eef2kmt, Gripap1, Cyp2a12, Ammecr1, Gpr19, Snrnp200, Eno1, Sema3c, Mllt10, Rassf5, Anxa8, Hddc3, Serpinf1, Pax8, S100a2,
Rpap2, Cimip3, Cd46, Cdipt, Kcnn3, Dusp2, Fgl1, Nos2, Zfp989, Trmt10b, Polr2l, Mamld1, Cd82, Rwdd2a, Pls1, Slc4a3, Ell3, Anks1b, Syt12, Map1lc3b, Ipo5, Tyw1, Zfp354c, Cmpk1, Maneal,
Slc9b2, Tmed2, Arpc4, Tiparp, Ceacam18, Itsn1, Cpb2, Scnn1a, Slu7, Skic3, Tmc4, Col4a1, Kbtbd13, Atp5f1b, Abca8b, Abca3, Gm12185, N4bp1, Ndufab1, Map1b, Rfx8, Crmp1, Art5, Jak1, Ccdc112,
Atp5mc1, Naxe, Mrps11, Ebpl, Hectd2, Chka, Epm2a, Map4k5, Dgkz, Sox6, Zbtb4, Vps54, Ehmt1, Scn1a, Myzap, Zranb3, Tafa5, Gemin7, Lefty1, Adss1, Pglyrp1, Derl1, Tram2, Trgv6, Uvrag,
Nkap, Zfp933, Frat2, Nup62cl, Ncf4, Gpr18, Kcnrg, Usp25, Col9a2, Myo15a, Galnt15, Terf1, Zscan4d, Mpv17l, Ddias, Cox14, Srsf2, Pcdh12, Uxs1, A630073D07Rik, Sstr2, Galnt11, Golga5, Gm28047, Sfrp2,
Sema5b, Cyp2a5, Cfap45, Ramp1, Eps8l2, Wdr20, Tspan18, Pigu, Thtpa, Csn1s2a, Tff1, Ccdc50, Cct2, Tph2, Setdb2, Hook3, Erich4, Prg3, Asb13, Pou6f2, Usp6nl, Phgr1, Bnip2, Tmc1, Xrcc6,
Mast3, Hoxb7, Tfpt, Lrrn4, Gnpnat1, Etfrf1, Gm10300, Pgf, Ranbp3l, Slc13a3, Arhgef2, Opn1sw, Cops9, Atp6v1d, Sds, Atg4b, Sec23b, Kbtbd12, Tgfbr3, Chsy3, Ddx51, Nkiras2, Ntng2, Plcd1, Haus3,
Zfp235, Orai2, Chek2, Sh2d5, Brd9, Npm1, Slain1, Serinc2, Bglap3, Lipt2, Card9, Kif18a, Hand1, Slc22a21, Rnft1, Gatad2a, Rpl19, Eif4g3, Polr1d, Hacd3, Loxl4, Gsdmc, Capn1, Nudt4, Or11h7,
Zfp282, Nup54, Xpnpep2, Fam241a, Sult1d1, Enkd1, Plod2, Trim35, Samd10, Tbc1d21, Ccdc34, Uckl1, Tcta, Ccl6, Slx4, Zbtb18, Clec3a, Ablim2, Hoxc10, Hoxd8, Cul9, Rgs17, Mnmip1, Dcxr, Emx2,
Taf5l, D930020B18Rik, Ube2z, Zfp146, Mtnr1b, Pik3cb, Ecsit, Prss41, Rab18, Opa3, Oit3, Pter, Nudt7, Fnbp1, Susd2, Brinp2, Hmgn3, Tmem67, Areg, Wars1, Ddrgk1, Txnip, Atp6v0d1, Lin7c, Lrch1,
Pole2, Nob1, Adi1, Lrrc10b, Larp4b, Myo1d, Tbca, Nfe2l3, Sncb, Abcc2, Pou2f1, Mboat7, Pelo, Pcmtd2, Cyb5d1, Ulk2, Ccdc97, Kcnn1, Mtmr12, Trpc4ap, Psat1, Kcnh1, Plcxd1, Flad1, Stambp,
Tmc8, Kcnk12, Tm9sf5, Abcc3, Clca4b, Mt1, Rnf215, Rnf224, Dhx37, Naa40, Zfp160, Scamp4, Csmd3, Col5a1, Anapc13, Rarres2, Htr6, Fbxl4, Slc35h1, Rcan3, Onecut2, Nup210, Tceanc, Setmar, Chchd4,
Rpl22l1, Rab2b, Ifit3b, Elmo2, Man2b2, Gdf9, Gm26596, Kansl1, Clint1, Mex3a, Hoxd3, Cyrib, Rab5a, Tmem164, Arl5c, Acads, Dnajb4, Cdc73, Iyd, Pask, Btg2, Slco1a7, Slf1, Sprr2b, Rpap3,
Zfand2b, Bcr, Mical2, Ccbe1, Btg4, B2m, Cpped1, Kif26a, Prss55, Cul4b, Extl3, Kxd1, Lsr, Clasp1, Trav13n-4, Ube2j1, Antkmt, Kank4, Nol12, Lyar, Gm16181, Rasgrf2, Myadm, Lsamp, Ighv1-63,
Dlgap5, 4930507D05Rik, Thsd1, Kctd19, Nacc1, Lats1, Med12, Sco2, Ifitm7, Ly6g5b, Trim6, Pecam1, Atad2b, Ccni, Trnp1, Entpd5, Septin10, Tspan11, Cryzl1, Ceacam13, Etfbkmt, Lrrc39, Mnt, Mixl1, Atoh7,
Bloc1s3, Polr1c, Med29, Slfn4, Fgf21, Fgf20, Dcp2, Nfib, Lrrc20, Ppp4r1, Cep170b, Tpi1, Nat10, Angpt2, Apoa2, Plek, Or1e35, Dph1, Aqp3, Cdca7, Ireb2, Kcns3, Pfas, Pepf, Arrdc1,
Zkscan14, Mff, Itm2c, Zfp92, Chrng, Tyms, Usp11, Arhgap36, Snu13, Zbtb2, Timm44, Mthfsd, Dip2c, Sox30, Gde1, Gm8369, Tut7, Mbp, Tm4sf19, Cxcl5, Zcchc3, Fktn, Fam110b, Birc5, Sfxn4,
Cfl2, Zbtb32, Panx3, Slc5a9, Cstb, Dpy19l4, Map3k10, Kdm5a, Pcsk2, Gm4952, Popdc2, Wipf1, Gpr12, Itpripl2, Ccr2, Clrn3, Numb, Peg3, Ilf3, Gls2, Plekhm1, Il3ra, Flrt2, Dusp19, Foxf1,
Mmp28, Asb8, Rnf113a2, Pbld2, Oacyl, Tcam1, Frmd4b, Rad54b, Pgm2l1, Marchf2, Amacr, Rint1, Mtmr2, Hsd17b14, Epdr1, Rpl9, Grik4, Mylip, Ttc24, Arpp19, Tagln2, Slc25a34, Dnajb9, Ifi30, Or4c52,
Ppm1k, Sbsn, Zfx, Ccdc148, Eme2, Snrpd1, Srarp, Ptpn23, Angptl2, Mrm3, Tex13b, Tmem170b, B930094E09Rik, Lsm14b, Ncstn, Leo1, Maip1, Tesmin, Tmem150c, D130052B06Rik, Zbtb44, Coro1b, Pcdhgc4, Psrc1, L3hypdh,
Ncapg, Ntpcr, Mrpl32, Dock3, Grhl2, Lsp1, Ddx60, Dnah1, Tmem38b, Tiam1, Smpd2, H2-DMb2, Pon3, Txndc12, Mtrr, Artn, Csad, Nrn1, Kin, Qtgal, Smim30, Cdx1, Slc4a7, Sdk2, Fuca1,
Spring1, Rusc2, Rnf44, Acacb, Dnah17, Ctss, Pigc, Arrdc3, Adap1, Il22ra2, Trim39, Tnfrsf9, Nab2, Aifm1, Cox6a2, Casp7, Tjp2, Cep120, Trpm7, Snx17, Pan2, Lrrc34, Naglu, Fbxo25, Nras,
Vwa3b, Atf6, Tmem181a, Nfkbil1, Dhx15, 1700028K03Rik, Tifa, Rpl24, Zfp595, Cfap119, Strip1, Chmp5, Sntg2, Top3b, Adam8, Lpp, Zc3h13, Rnaset2b, Rab30, Aim2, Cnp, Lhx4, Nfasc, Pkd1l3, Lta,
Fam219a, Cyp2c66, Eef1a1, Obsl1, Afmid, Parp9, Arid5b, Sf3a2, Slco4a1, Yeats4, Zfp759, Zfp770, Tmed10, Trub2, Pgap1, Tm9sf3, Slc25a28, Cnr2, Rnf207, Cox6b2, Emc8, Nubpl, Gmfg, Pla2g2d, Slx1b,
Cd300c2, Cryzl2, Deup1, Ascl1, Homer1, En2, Plekhm3, Khsrp, Phrf1, Pde4dip, Ncs1, Fahd2a, Wnt7a, Kctd5, Abcd4, Ik, Slc25a5, Spsb1, Eif1ad10, Lrpprc, Gbe1, Them6, Diaph1, Sh2b1, Foxn3,
Igdcc4, Ifi27, Cd248, Pacsin3, Dnajc4, Mcidas, Snrpd2, Spata31d1a, Ces1g, Csf1, Dennd5b, Ecrg4, Runx1t1, Kif3a, Arhgef6, Tbkbp1, Dyrk1a, Uroc1, Arfgap2, Naa20, Taar2, Utp20, Tas2r103, L3mbtl2, Tnfaip1,
Ech1, Arsa, Cfap410, Pja2, Gata5, Capn6, Gabrb3, Tead2, Plaat3, Pdcl, Ugt8a, Abi1, Zfyve19, Cdca7l, Ift57, Tulp2, Mapk13, Mrpl49, Pxdn, Tlr4, Eaf1, H2ac25, Nr5a1, Hk2, Srgn,
Lrrc18, Gphr, Lrfn4, Nr4a3, Crisp2, Gimap9, Bcl11a, Vpreb1b, Gm42715, Ddt, Map3k12, Cnih4, Gm3336, Susd3, Itpr2, Serpini1, Reep2, Ube2d2a, Gins4, Oscp1, Rnf41, Apba2, Gm20509, Cr1l, Pola1,
Arid3a, Ppm1g, Dnaaf11, Dok3, H1f10, Ddx47, Pus7l, Slpi, Pdzd8, Dgki, Nfe2l1, Rabepk, Gpsm2, Aspg, Fitm2, Fam3b, Rgs3, Abtb1, Nmnat2, Mtres1, Actn2, Naa30, Ankrd26, Rab6a, Tpbgl,
Zfp513, Snapc4, Ubqln1, Taf15, Sp5, Ndufa11, Tmem86a, Txndc16, Shkbp1, Atp5f1e, Bfar, Ap1m2, Dcst1, Rhbdd3, En1, Ablim3, Ikzf5, Slco2a1, Dync2h1, Deptor, Gnl1, Thpo, Aak1, Dcaf10, Gm28036,
Cog3, Sec31b, Mbd2, Rfc3, Tmem270, Fcor, Ccdc127, Gpi1, Rpain, Bspry, Rbpjl, Traf3ip2, Zmiz2, Ing4, Hgd, Xrcc4, 2810021J22Rik, Rad54l, Ccdc122, Slc10a6, Stra8, Arhgef26, Gm9758, Uchl4, Cybc1,
Trappc5, Eda2r, Gpatch11, Prrg4, Rpgr, Ttpal, Trim62, Cers5, Ssx2ip, Dhx9, B3galt4, F10, Gjb3, Arhgef12, Ezh2, Dhdh, Elp2, Catsper4, Cbx4, Cab39l, Slc16a2, Zc3hav1l, Ap1s3, Mefv, Tln2,
Dok5, Zfp9, Trmt5, Mrpl34, Nr0b2, Uros, Gm15446, Gjc2, Mapk8ip2, Gpr88, Prex1, Napb, Gp1bb, Zfp811, Loxl3, Avpi1, Mamdc4, Srp19, Adcy7, Sugp2, Nat8f3, Ypel3, Wdr83os, Cdkl5, Zfp286,
Cpne3, Lamtor2, Nkd2, Crb3, Kcnn4, Zfp446, Zbtb42, Rnase11, Dzip3, Nqo1, Pxk, H2-T23, Gtf2a2, Zc3h12c, Vcan, Mrps35, Suco, Plxna2, Pcbp3, Vwa8, Hcar2, Llgl2, Adgb, Accsl, Or4d1,
Sin3a, Atpaf2, Unc119, Dut, Twnk, Arid4b, Gnptab, Rexo2, Prkn, Cdiptos, Rnf17, Lrpap1, Zbtb25, Pcolce, Commd1b, Vwa2, Fam171a1, Nbas, Stx1a, Calr, Tbrg1, Exog, Fgb, Fbxw9, Nxn,
Trappc12, Usf3, Csrnp2, Rtn4rl2, Zfp958, Phldb3, Slc38a12, Cyp2c70, Cpd, Slc71a2, Zfp219, Zxdc, Acp5, Rufy3, P2rx6, Vcf2, Erfe, Rbm10, Naprt, Kbtbd11, Evpl, Asns, Fbxo34, Rara, Gli3,
Prkaca, Pop7, Lmbr1l, Rab3gap1, Camk2g, Itih2, Stap1, Ppp3cc, Zfp260, Il1rl2, Ceacam1, Agfg2, Gh, Gpr65, Il18r1, Sfr1, Alg11, S100a16, Pfkfb4, Otulinl, Cacna2d3, Cmtr1, Ca7, Psmc4, Ift122,
Itgb1, Wdr77, Uba7, Dcaf17, Lrrc24, Pabpc6, Bpnt1, Btnl1, Rpl32, Ptchd3, Ubiad1, Mpped2, Abca7, Ptpn21, Sh3rf3, Snorc, Trip10, Morc2b, Dbil5, Trafd1, Olfm3, Hmx1, Fam131c, Armcx3, Card11,
Ighv1-16, Jcad, Tprkb, Sdhaf2, Gtpbp3, Rasl10b, Pus1, Polr3gl, Cfap74, Kcna6, Eps15, Ing2, Padi6, Hspa13, Acox3, Snrpf, Galntl6, Pth1r, Smarcd2, Ext1, Ptp4a1, Mplkip, Dctn6, Rhbdf1, Bivm,
Ptcd1, Tgoln1, Tex2, P2rx7, Tnr, E230025N22Rik, Col4a2, Gpcpd1, Prr27, Tomm6, Nkx6-2, Cask, Gna11, Ndufs7, Arhgap45, Sod2, Trim34a, Wtip, Marveld3, Sardh, Npy1r, Procr, Thop1, Nomo1, Mfng,
Atp8a1, Esr1, Dgcr6, Fam120a, Gpr151, Carm1, Arl6ip1, Fyttd1, Fxr1, Dnajc15, Kcnc1, Melk, Rab37, Gpr62, Aurka, Rsbn1, Leng9, Tbccd1, Cdk15, Med28, Pm20d1, Lalba, Zbtb35, Syap1, Drg2,
Fut8, 1700122O11Rik, Mpo, Rhoh, Ctns, Mogat1, Myo1g, Igbp1, Zfp524, Fam120b, Glud1, Adcy2, Rffl, Krt20, Epb41l4b, Slco4c1, Ift81, Plvap, Lcmt2, Ube2m, Mvk, B3gnt2, Mcm4, Rerg, Sebox,
Loricrin, Kdm1a, Ptpre, Frg2f1, Dlgap4, Begain, Zscan25, Stim2, Zc3hav1, Pth2r, Psenen, Sirt1, Nedd4, Eif2ak2, Erlin1, Lrrc14, Gm10309, Flt4, Cpsf7, Lrmda, Atg2b, Art3, Rassf2, Cyth4, Arap3,
Tmem120a, Cst7, E2f1, Kcnk1, Pik3ip1, Stat3, Vax2, G2e3, Pjvk, Rsl24d1, Trim46, Sel1l3, Alg14, Rcsd1, Slc33a1, Bag5, Fam78a, Atf7, Necab1, Gm4779, Rdh11, Mpg, Ccser2, Entrep2, Stxbp1,
Cd63, Plpp2, Ces1e, Chtf18, Thap2, Chil5, Anxa7, Fbxo3, Camkv, Hrg, Asb16, Ankrd11, Tnfrsf1a, Plekhf2, Snrnp40, Eef1d, Pdia5, Gm20518, AI182371, Cul2, Nr5a2, Akirin2, Slc7a11, Jpt2, Mrto4,
Kat2b, Lcn2, Satb1, Pcdhga4, Zfp687, Rnase10, Nr3c2, Tob2, Bad, Gm43191, Vsig10, Wdfy4, E130116L18Rik, Retreg1, Ppil4, Tbc1d9, Mtmr3, Sympk, Fbxo11, Grap, Mfsd8, Tigd3, Cog6, Pnpla7, Fn3krp,
Ttc12, Tmed4, Xab2, Zfp276, Atxn10, Ush1g, Arpc1b, Ccar2, Cops4, Dstyk, Senp8, Ca12, Mpdz, Tmed7, Atp6ap2, Pxmp2, Cds1, Cyp2j6, Evx1, Thyn1, Gstm1, Shox2, Lmcd1, Ago3, Sptbn2,
Pla1a, Abhd17c, Insm1, Serpind1, Zfp799, Septin6, Cdc42ep2, Hif1an, Stk33, Fam20a, Sgip1, Dlgap3, Rab11fip3, Ablim1, Ugp2, Sypl2, Tk1, Vstm2a, Get1, Mknk1, Egr2, Il23a, Ihh, Itfg1, Grm8,
Bzw2, Zfp40, Tamalin, Cpa2, Sem1, Abtb2, Iars1, Def6, Tyro3, Lmnb2, Zfp1, Sack1e, Plppr4, Scd2, Rpl35, Abcg1, Mbnl1, Nbdy, Polr3e, Vasp, Vapb, Pls3, Rnf14, Trmt44, Nfkbib,
Tceal6, Plcl2, Meis1, A730071L15Rik, Tnni2, Cd164, Chst2, Wdr38, Haus7, Lhfpl6, Acat1, Nek3, Or52s19, Evc2, Nsl1, Cngb1, Phax, Sar1b, Gm26938, Abracl, Ttc9b, Mecp2, Cfap44, Noc3l, Uba52,
Rapgef3, Pgbd1, Mfsd11, Cyb5rl, Slc35a5, Slc41a2, Tmtc1, Hrh1, Kif13b, Tnip1, Adat3, Alg5, Ctps2, Ccl26, Cc2d1a, Wfdc18, Ptbp3, Prc1, Mark1, Klf15, Atp6ap1, Syne2, Desi1, Ppp1r36dn, Rce1,
Cidea, Hyal4, A130051J06Rik, Pmel, Spata45, Hps5, Slc36a2, Mastl, Ifih1, Slc4a10, Gm28038, Rora, Ehbp1, Zfp329, Tmem191, Fez2, Fam135a, Itpr1, Ubb, Rsph1, Ppm1l, Scai, Prdx5, Inpp5k, Ap2a1,
Trub1, Mettl3, Tbx4, Nckap5l, Cda, Epx, Tmem203, Ace, Cs, Gk5, Hhipl2, Crtc3, Rps2, Ppp2r3a, Cdc26, Tars3, Ciao2a, Magi1, Mocs1, Ptdss2, Gdi1, Rhbdd1, Rab10, Cfap77, Inhba,
Gcgr, Sod1, Cyhr1, Itgb8, Cxcr3, Nhsl2, Cachd1, Kmt2a, Gstt1, Dmac2l, Ca11, Dnpep, Lhfpl7, Gemin8, Lats2, Tmem50b, Gen1, Cnot8, Ifit2, 4930455H04Rik, Espl1, Esyt2, Bcat1, Klk1b4, Gjb4,
Ndufv1, Vwf, Gzf1, Kidins220, Aph1c, Asb2, Glmp, Grtp1, Rps6, Pitx3, Gpr20, Spop, C8b, Slc25a27, Ankrd50, Prdm2, Ap5s1, Spata24, Cdkl4, Slc33a2, Stc2, Nexmif, Npr2, Eif2ak3, Kif2c,
Golga4, Sntg1, Hadha, Psma2, Sptssb, Clk2, Zswim5, Serpina3m, Il9r, Slc37a4, Icos, Nodal, Cela3b, Npffr2, Cavin3, Kremen2, Hexb, Rsph3a, Paqr8, Klri2, Hgsnat, Cry2, Elavl4, 9430015G10Rik, Spats1,
Jph4, H2ac10, Ephx1, Hbb-bs, Lactb, D7Ertd443e, Mcm8, Gm17535, Rnf122, Msantd1, Csf3, Terf2, Gna12, Zfp280c, Zswim4, Stk11ip, Pcyox1, Cops2, Ptgir, Cntfr, H2-T25, Moap1, Pkd2, Gpc2, Lgals2,
Zc3h14, Sh3yl1, Arpc3, Phlpp2, H1f8, Rpsa, Spib, Nol9, Mycbp2, Gm11983, Zscan12, Cblc, Shank3, Nol8, Krt17, Cnn2, Bpifa1, 4930447C04Rik, Spart, Syt17, Tmem171, Nt5c1a, Tmem160, Fip1l1, Id2,
Ranbp9, Tmem51, Ncf1, Itgb4, Hps3, Cdh1, Tfr2, Tma16, Mrps6, Pcyt2, Tomm34, Tmem41a, Rps20, Tnfrsf11a, Dusp3, Hdac11, Slc5a8, Sf1, H2az1, Tom1l2, Zcchc10, App, Pank1, Flt1, Ilk,
Plaa, Pdhx, Npl, Pcdhga9, Snrnp70, Vrk3, Tpx2, Cyp4a32, Suox, Ccdc7b, Ampd3, Nek6, Mapda, Abl2, Ifitm6, Bmpr1a, Cyp3a25, Mov10l1, Zfp568, Arhgap20, Ubxn10, Septin8, Nlrp4f, Hnmt, Tmem91,
Pih1d1, Plpbp, St3gal2, Vpreb3, Cdkn3, Sin3b, Hcn3, Ddx10, Cd44, Myc, Rom1, Syndig1, Cisd1, Lgalsl, Sh3tc1, Nradd, Nrl, Spag6, Stk40, Klhdc8a, Kcng2, Ano9, Baiap3, Inava, Wfdc3,
Magi2, Poli, Sox9, Wap, Adam23, Ube2d3, Abt1, Hacl2, Tspyl5, Pla2g4a, Camsap1, Lclat1, Acot2, Nfyc, Tubb2b, Foxn4, Zfp407, Mapkap1, Xkr9, Raph1, Golga7, Ankef1, Pdk1, P2ry13, Arx,
Usp15, Cenpv, Wnt8a, Hmbox1, S100pbp, Dnajc24, Asf1a, Anapc7, Wdr70, Spty2d1, Trim47, Htra4, Ca3, Fzd4, Gm20431, Sars1, Stk38l, Creg1, Rdh5, Eef1g, Dpp3, Creld2, Ebi3, Ifnl2, Sumf1,
Mpp2, Nup35, Tmem125, Rgs18, Nelfb, Gapdhrt, Pex11a, Kank1, Mapk8, Prim1, Hip1r, Ndufb11, Cdkl2, Asb3, Mat2a, Agk, Tm7sf3, Serpina10, Tex12, Elp1, Ythdc1, Tmem183a, Rbm12b2, Sucnr1, Dok4,
Ppp1r2, Rab25, Sdhd, Trim9, Gm20715, Mmp24, Pigr, Emp2, Ryr2, Gpr108, Iqgap3, Atg5, Mrpl17, Rab4a, Pde4d, Cabp1, Plcg2, Gdpd3, Smyd4, Dock8, Uhmk1, Tmt1b, Fmo2, Alg13, Tprn,
Dach1, Tgtp2, Ncald, Rabggta, Smchd1, Pdgfrl, Cstf1, 1810049J17Rik, Mynn, Zfp454, Cdpf1, Cntn2, Sprn, Tent2, Tnk2, Npy, Cd302, Sytl1, Nfkbiz, Foxd1, Gm10277, Rxrb, Lekr1, Trim68, Rbm25,
Ubxn1, Ak3, Crygn, Cd48, Rigi, Nubp1, Wdfy3, Pwwp3a, Dus3l, Appl1, Aadat, Brdt, Inhbc, Axin1, Rufy2, Septin1, Pik3cg, Ppat, Akr1b10, Rb1, Usp54, Irx5, Ylpm1, Socs1, Nr1h3
